Organism: Sus scrofa
Source: Gene Ontology annotations
Aspect: cellular component
Evidence codes: IEA electronic annotation

Genes annotated directly (2):
- MPO (myeloperoxidase): part of, IEA
- ELANE (elastase, neutrophil expressed): is active in, IEA

GO term: neutrophil extracellular trap
Extracellular microbicidal structure composed of nuclear chromatin, histones and granular antimicrobial proteins. Histones and several neutrophil granule proteins associated with the DNA framework damage entrapped microorganisms.
Identifier: GO:0140644
Parent terms: is a extracellular membraneless organelle
